# PMC6293279-EMBJ-37-e99559-s006.xlsx-down-regulated phosphosites-Gene Names

Organism: Homo sapiens
Source: Enrichr library Rummagene signatures
Set type: gene sets mined from supplementary tables of open-access papers
Resource: https://rummagene.com/

Labelled down (138):
- PHLDB2 (pleckstrin homology like domain family B member 2)
- USP40 (ubiquitin specific peptidase 40)
- SERBP1 (SERPINE1 mRNA binding protein 1)
- TRAF1 (TNF receptor associated factor 1)
- ZFP36L1 (ZFP36 like 1 zinc finger CCCH-type)
- YLPM1 (YLP motif containing 1)
- ZMYM4 (zinc finger MYM-type containing 4)
- FLVCR1 (FLVCR choline and heme transporter 1)
- PLEKHF2 (pleckstrin homology and FYVE domain containing 2)
- CEP128 (centrosomal protein 128)
- TMX1 (thioredoxin related transmembrane protein 1)
- THRAP3 (thyroid hormone receptor associated protein 3)
- THOC5 (THO complex subunit 5)
- PALM (paralemmin)
- ABLIM1 (actin binding LIM protein 1)
- TRIM24 (tripartite motif containing 24)
- SUPT5H (SPT5 homolog, DSIF elongation factor subunit)
- SCAF11 (SR-related CTD associated factor 11)
- HNRNPK (heterogeneous nuclear ribonucleoprotein K)
- CLCN7 (Cl-/H+ antiporter 7)
- MOCS3 (molybdenum cofactor synthesis 3)
- CLASP1 (cytoplasmic linker associated protein 1)
- ZNF174 (zinc finger protein 174)
- TOR1AIP1 (torsin 1A interacting protein 1)
- HNRNPCL4 (heterogeneous nuclear ribonucleoprotein C like 4)
- PPIG (peptidylprolyl isomerase G)
- PHF14 (PHD finger protein 14)
- RNPEP (arginyl aminopeptidase)
- KATNIP (katanin interacting protein)
- ERC1 (ELKS/RAB6-interacting/CAST family member 1)
- HNRNPCL2 (heterogeneous nuclear ribonucleoprotein C like 2)
- HEATR1 (HEAT repeat containing 1)
- SPEN (spen family transcriptional repressor)
- ORAI1 (ORAI calcium release-activated calcium modulator 1)
- MACF1 (microtubule actin crosslinking factor 1)
- GABRA6 (gamma-aminobutyric acid type A receptor subunit alpha6)
- BMI1 (BMI1 proto-oncogene, polycomb ring finger)
- BAZ2A (bromodomain adjacent to zinc finger domain 2A)
- MAPK3 (mitogen-activated protein kinase 3)
- STX12 (syntaxin 12)
- GOLM1 (golgi membrane protein 1)
- LCOR (ligand dependent nuclear receptor corepressor)
- TOPORS (TOP1 binding arginine/serine rich protein, E3 ubiquitin ligase)
- LMNB2 (lamin B2)
- SIPA1L1 (signal induced proliferation associated 1 like 1)
- MTF2 (metal response element binding transcription factor 2)
- RING1 (ring finger protein 1)
- INTS7 (integrator complex subunit 7)
- KPNA2 (karyopherin subunit alpha 2)
- PLEKHA3 (pleckstrin homology domain containing A3)
- HEG1 (heart development protein with EGF like domains 1)
- AHNAK (AHNAK nucleoprotein)
- DHX16 (DEAH-box helicase 16)
- ZCCHC7 (zinc finger CCHC-type containing 7)
- MISP (mitotic spindle positioning)
- CLN3 (CLN3 lysosomal/endosomal transmembrane protein, battenin)
- MDN1 (midasin AAA ATPase 1)
- PBRM1 (polybromo 1)
- DMWD (DM1 locus, WD repeat containing)
- GON4L (gon-4 like)
- ARID2 (AT-rich interaction domain 2)
- SEMA6B (semaphorin 6B)
- NUP214 (nucleoporin 214)
- HNRNPCL1 (heterogeneous nuclear ribonucleoprotein C like 1)
- GRAMD1A (GRAM domain containing 1A)
- LMNB1 (lamin B1)
- CAAP1 (caspase activity and apoptosis inhibitor 1)
- ARID3A (AT-rich interaction domain 3A)
- NFIL3 (nuclear factor, interleukin 3 regulated)
- STK10 (serine/threonine kinase 10)
- ADNP (activity dependent neuroprotector homeobox)
- NIPBL (NIPBL cohesin loading factor)
- ESS2 (ess-2 spliceosome associated protein)
- HUS1 (HUS1 checkpoint clamp component)
- APEH (acylaminoacyl-peptide hydrolase)
- RAB9A (RAB9A, member RAS oncogene family)
- ZNF444 (zinc finger protein 444)
- LMNA (lamin A/C)
- SRRM2 (serine/arginine repetitive matrix 2)
- IWS1 (interacts with SUPT6H, CTD assembly factor 1)
- SUSD5 (sushi domain containing 5)
- NOL8 (nucleolar protein 8)
- MYO18B (myosin XVIIIB)
- CD2AP (CD2 associated protein)
- MED26 (mediator complex subunit 26)
- TJP1 (tight junction protein 1)
- PNN (pinin, desmosome associated protein)
- SORBS1 (sorbin and SH3 domain containing 1)
- NES (nestin)
- TP53BP1 (tumor protein p53 binding protein 1)
- TNRC6A (trinucleotide repeat containing adaptor 6A)
- MPZL1 (myelin protein zero like 1)
- APC (APC regulator of Wnt signaling pathway)
- YJU2B (YJU2 splicing factor homolog B)
- WDR59 (WD repeat domain 59)
- TOE1 (target of EGR1, exonuclease)
- COMMD3-BMI1 (COMMD3-BMI1 readthrough)
- PHRF1 (PHD and ring finger domains 1)
- HMMR (hyaluronan mediated motility receptor)
- STAP2 (signal transducing adaptor family member 2)
- LRRD1 (leucine rich repeats and death domain containing 1)
- NSD2 (nuclear receptor binding SET domain protein 2)
- ZC3H13 (zinc finger CCCH-type containing 13)
- ATXN7 (ataxin 7)
- ZNF804B (zinc finger protein 804B)
- CHD1 (chromodomain helicase DNA binding protein 1)
- ANTXR1 (ANTXR cell adhesion molecule 1)
- VAPA (VAMP associated protein A)
- MRPL14 (mitochondrial ribosomal protein L14)
- YY1AP1 (YY1 associated protein 1)
- PDS5B (PDS5 cohesin associated factor B)
- NMT1 (N-myristoyltransferase 1)
- ZNF641 (zinc finger protein 641)
- PCNT (pericentrin)
- EEF2K (eukaryotic elongation factor 2 kinase)
- WTAP (WT1 associated protein)
- SPINDOC (spindlin interactor and repressor of chromatin binding)
- DIS3L (DIS3 like exosome 3'-5' exoribonuclease)
- MPHOSPH6 (M-phase phosphoprotein 6)
- PIK3AP1 (phosphoinositide-3-kinase adaptor protein 1)
- BCLAF1 (BCL2 associated transcription factor 1)
- HNRNPC (heterogeneous nuclear ribonucleoprotein C)
- COL28A1 (collagen type XXVIII alpha 1 chain)
- E2F7 (E2F transcription factor 7)
- BLTP1 (bridge-like lipid transfer protein family member 1)
- PLEKHG3 (pleckstrin homology and RhoGEF domain containing G3)
- BCL2L13 (BCL2 like 13)
- FNBP4 (formin binding protein 4)
- ABCF1 (ATP binding cassette subfamily F member 1)
- BCL3 (BCL3 transcription coactivator)
- DDX1 (DEAD-box helicase 1)
- TSPAN18 (tetraspanin 18)
- HNRNPUL2 (heterogeneous nuclear ribonucleoprotein U like 2)
- IQSEC1 (IQ motif and Sec7 domain ArfGEF 1)
- SLC9A1 (solute carrier family 9 member A1)
- SHROOM1 (shroom family member 1)
- ATAD2 (ATPase family AAA domain containing 2)
- SLC12A7 (solute carrier family 12 member 7)

Study: PMC6293279
